GO term: floral whorl development
Species: Arabidopsis thaliana
Database: Gene Ontology annotations
Description: The process whose specific outcome is the progression of a floral whorl over time, from its formation to the mature structure. A floral whorl is a circular arrangement of parts of a flower arising from a stem of a plant.
Identifier: GO:0048438
Parent terms: is a developmental process involved in reproduction; is a plant gross anatomical part developmental process; part of flower development
Child terms with annotated genes: floral whorl morphogenesis (1); flower calyx development (5); corolla development (20); androecium development (105); gynoecium development (100); perianth development (1)
Aspect: biological process
Evidence codes: IGI genetic interaction

Genes annotated directly (1):
- AGL24 (AGAMOUS-like 24): acts upstream of or within, IGI with SVP PMID:16679456

Further genes annotated to more specific terms (207):
ABCB1, ABCB11, ABCB13, ABCB19, ADPG1, AG, AGL13, AGO9, AMS, AP2, AP3, APC4, ARF10, ARF2, ARPN, AS2, ASL1, AT1G06170, AT1G15330, AT1G29430, AT1G34640, AT1G44970, AT2G02970, AT2G16800, AT2G22370,
AT2G23950, AT2G27460, AT2G31210, AT2G31215, AT2G31220, AT2G41670, AT3G10910, AT4G01810, AT4G16270, AT4G16850, AT4G18570, AT4G19180, AT4G35080, AT5G05280, AT5G10310, AT5G45780, ATHB-15, ATS, ATXR6, BEL1, BOB1, BPEp, BRI1, bZIP1, BZR1,
CBSX4, CDKC2, CEP1, CHAL, CLL1, CLL2, COI1, CPD, CRC, CSI1, CTF7, CWINV2, cwINV4, CYP71, CYP90D1, CYP94B3, DA1, DAD1, DL1, DTX35, DYT1, EFS, EMB2757, EMB2771, EMS1,
ERL1, ERL2, ERS, FHA2, FOLK, FOP1, GAMMA CA2, GAPCP-1, GIK, GOA, GRP17, GRP19, GRP2, HAT1, HEC1, HEC2, HEC3, HLL, IAA19, IND, INO, JAG, KAN, KAN2, KNAT2,
LFR, LOX3, LOX4, LRP1, LSH3, MGP3, MIF2, MPK3, MPK6, MS1, MYA1, MYA2, MYB21, MYB24, MYB33, MYB56, MYB57, MYB65, MYB80, NAC2, NAM, NGA1, NGA3, NGA4, NIK3,
NS1, NTT, NUA, NUB, OPR3, OVA1, OVA2, OVA4, OVA5, OVA6, OVA9, PAPS1, PEP, PFS2, PGAZAT, PHB, PHV, PM-ANT, PTL, PUB4, QKY, QRT2, RAC3, RBE, RDR6,
RMF, ROP2, ROXY1, RPK2, RPL, RPN10, RUS4, SAF1, SAP130a, SAP130b, SARK, SAUR63, SCI1, SDG2, SEP1, SEP2, SEP3, SEP4, SEU, SHI, SHP1, SHP2, SIZ1, SLK1, SLK2,
SPK1, SPL, SPL13A, SPL13B, SPL15, SPL2, SPL8, SPL9, SPT, SRS, SRS5, STK, STM, STV1, STY1, STY2, SUB, SWEET13, SWEET14, TAA1, TAR2, TCP15, TDF1, TGA10, TGA9,
TPD1, TT16, TWD1, UCN, WUS, XIK, XTH28
